GO term: carnitine transmembrane transport
Species: Gallus gallus
Database: Gene Ontology annotations
Description: The directed movement of carnitine across a membrane.
Identifier: GO:1902603
Parent terms: is a carnitine transport; is a transmembrane transport
Child terms with annotated genes: (R)-carnitine transmembrane transport (2)
Aspect: biological process
Evidence codes: IBA biological aspect of ancestor; IEA electronic annotation; ISS sequence or structural similarity

Genes annotated directly (2):
- SLC16A9 (solute carrier family 16 member 9): involved in, ISS
- SLC25A20 (solute carrier family 25 member 20): involved in, IBA

Genes annotated directly: involved in, IEA (4):
DDO, PDZK1P1, SLC22A4, SLC22A5

Further genes annotated to more specific terms (1):
- SLC6A14 (solute carrier family 6 member 14)
